eye opacity
Mus musculus (genes given as human orthologs), Harmonizome dataset MPO Gene-Phenotype Associations

changes in the eye grossly observed as a milky or cloudy appearance that may be progressive and persistent throughout life (Mammalian Phenotype Ontology, MP_0009859)

Link: http://www.informatics.jax.org/searches/Phat.cgi?id=MP:0009859
Set type: phenotype
Association: gene-phenotype associations from phenotyping studies of knockout mice
Measurement: association by various assays depending on phenotype

Genes (7):
- ASXL1 (ASXL transcriptional regulator 1)
- RAD23B (RAD23 nucleotide excision repair protein B)
- SPNS2 (SPNS lysolipid transporter 2, sphingosine-1-phosphate)
- PAX6 (paired box 6)
- FOXC2 (forkhead box C2)
- PDGFRB (platelet derived growth factor receptor beta)
- ADAM17 (ADAM metallopeptidase domain 17)
